Organism: Homo sapiens
Source: ChEA3 tissue library, retina
Content: genes co-expressed with the factor in samples of this tissue

Co-expressed genes (300):
CLRN1, MED12L, PCCA, ZFAND4, CDC14A, OPRK1, ASAH2B, LRP2, ALG10B, B3GALT1, ZMAT4, ICA1L, PRDM5, KIF27, C12orf56, ANKS1B, TCTN2, PPM1K, KLHL32, RP11-141C7.2, UBXN10, LRRC9, KHDRBS2, CD47, CFAP91,
TMEM67, ZC3H10, DRC9, ETFBKMT, ZIC1, SPATA6, C1QTNF3, LRRC34, HACE1, ZNF660, PLCL1, ID4, MYO3A, FOXI3, MTPAP, DCHS2, ZNF441, WDR89, ZNF501, CCDC180, CDON, ZNF268, KIAA0825, ERC2, ATE1,
ADAMTS19, NCALD, PREX2, BMPR1B, AK9, BRD10, MFAP3, PEX1, PPIL6, SNTG1, NPHP1, GRM7, LRRTM1, ZDHHC21, XKR4, HECW1, KLHL24, UBXN2A, RNF180, LRGUK, GRM5, CEP162, FZD3, CARF, USP37,
ABHD18, GPR75, MGAT4A, ADAMTS20, SNHG33, CNTN4, TRMT9B, LRIG2, SLC9B1, ASAH2, NLRP14, DNAH10, PPM1L, PWWP2AP1, IGSF11, SYT9, COL25A1, FRRS1L, KLHL28, RANBP17, TSPAN31, CACNA1C, NEK10, FBXL13, CCDC66,
ELF2, HMGCLL1, ZNF346, SUGT1, RSPH4A, RP11-481A20.10, NDST3, CA8, FGD4, PKHD1, DGKB, AMY2B, GRM2, EFCAB6, RP11-497H16.7, NKAIN2, IRAK1BP1, DYNLT5, ACTR3B, GRID2, ZC3H6, C11orf71, B3GALT4, KLHDC1, TMEM232,
DDX25, ADAM7, SLC35F4, IFT38, FGGY, ZNF487, OLFM3, SCLT1, LRRIQ1, SBSPON, ARMC2, RSBN1, YIPF4, UNC79, SSBP2, BBIP1, CTNNA2, NEK1, SLC7A14, DZIP3, TOGARAM1, PIWIL4, BBS5, TBCK, ANKRD45,
DCLK1, PMCHL2, KCNH7, RSBN1L, ENPP7P5, RP11-480I12.9, BMS1P7, TTLL11, CACNA1D, CATSPERE, ZBTB43, FIGLA, ZBTB24, ACYP2, GXYLT1P6, UBE2W, PXYLP1, ZBTB49, DHTKD1, METTL6, RPS6KA6, HYCC2, SPP1, SDHAP1, BCLAF3,
ZNF568, ZNF620, SCD5, TTC5, DNHD1, MSANTD1, GRK4, TSPAN19, GTF2H5, TPTE2P5, THEM4, ESPNP, NAT8, SWT1, ZBTB16, PER2, SCRG1, SHPRH, OR7E89P, PLEKHG1, CIART, TXNDC16, COG2, TMEM220, GAD2,
CFAP70, CCDC146, RIMS1, PLEKHA5, RFTN2, FSD1L, CCDC40, LSAMP, FNTA, PLEKHM3, ABHD17B, CEP44, ATP6AP1L, OR13C2, CSPP1, AC009474.1, LCA5, CFAP95, SNRK, MXD1, DNAI7, COL22A1, HEPACAM, SLC25A16, C4orf50,
ATF7IP2, NEK5, AVPR1A, SLC1A3, ZNF859P, DNAAF11, ACVR2A, CRB1, ADRA1A, NLGN1, EBF2, SELENOV, ALMS1P1, SYNE2, SENP6, RALGAPA1, PTPN4, MARCHF3, CCSER1, NCMAP, FAM171B, AKAP6, THAP5, ZNF525, RFX4,
SLAIN1, TENM2, ARHGAP26, ABCB11, FRMD3, UNC5C, ZMYM6, HFM1, ZNF250, GXYLT1P4, OR10AE1P, GASK1A, AFG1L, COX5BP6, AUH, CTD-3006G17.2, CEP135, CCDC127, MC4R, ANKAR, TMPRSS11A, ANK2, AC006427.2, PDZRN4, DCDC1,
PMCHL1, SPATA7, ZNF518A, SP4, LRRIQ4, RASSF4, FAM13C, TAFA2, RSAD2, SLC9C2, ZBTB37, ALDH1L1, C1orf141, PPM1A, ZNF876P, AKR1E2, SYNPR, HYDIN, CFAP206, DDX6, RP11-161P17.2, PKD1L1, IL5RA, SGTB, TMEM266

Transcription factor: NPAS3 (neuronal PAS domain protein 3)
